Organism: Homo sapiens
Source: Harmonizome dataset Pathway Commons Protein-Protein Interactions
Set type: interacting protein
Association: protein-protein associations from low-throughput or high-throughput protein-protein interaction data
Measurement: association by data aggregation

Genes (4):
- COPS5 (COP9 signalosome subunit 5)
- CUL1 (cullin 1)
- HSP90AA1 (heat shock protein 90 alpha family class A member 1)
- HSP90AB1 (heat shock protein 90 alpha family class B member 1)

Set: FBXO10
F-box protein 10. Members of the F-box protein family, such as FBXO10, are characterized by an approximately 40-amino acid F-box motif. SCF complexes, formed by SKP1 (MIM 601434), cullin (see CUL1; MIM 603134), and F-box proteins, act as protein-ubiquitin ligases. F-box proteins interact with SKP1 through the F box, and they interact with ubiquitination targets through other protein interaction domains (Jin et al., 2004 [PubMed 15520277]).[supplied by OMIM, Mar 2008] (NCBI Entrez Gene Database, 26267)
Link: http://www.ncbi.nlm.nih.gov/gene/26267
